Gene set: HCC1937 BREAST TenPx18
Species: Homo sapiens
Database: Enrichr library CCLE Proteomics 2020
Set type: proteins with high abundance in a cell line or tissue by mass spectrometry
Resource: https://portals.broadinstitute.org/ccle

Genes (571):
ABCB5 ACAD8 ACAD9 ACAP1 ACE2 ACOT4 ACOT8 ACSF2 ACTR6 ADGRE5 ADGRV1 AGGF1 AKAP1 AKAP11 AKAP8 AKAP8L AKIRIN2 AKT1S1 ALKBH7 ALPP AMBRA1 ANKRD18B ANOS1 ANPEP APOBEC3D
APOBEC3F ARID4B ARMC5 ASF1B ATF6B ATF7IP ATP1A3 ATP1A4 ATP8B3 ATXN1L AURKA B2M B3GALNT1 B3GALNT2 B3GNT9 B4GALT4 BCAS2 BCKDHA BCKDHB BCL2L11 BCL2L2 BCL7C BCL9L BICDL2 BLZF1
BPIFB1 BRCA2 BRD4 BRPF1 C14orf93 C1orf226 C1R C3orf38 C6orf132 C6orf47 C8orf82 CACNA1F CACNB2 CALCOCO2 CALR CCDC112 CCDC120 CCDC175 CCDC18 CCDC77 CCDC97 CCL5 CCNYL1 CD74 CDC25B
CDC42EP1 CDC42EP4 CDC42EP5 CDC6 CDCA5 CDCA7 CDH3 CDIPT CDK5RAP1 CDK5RAP3 CDKN3 CEBPB CENPF CENPK CENPP CEPT1 CFB CIC CIRSR CIZ1 CLASRP CLCC1 CLINT1 CLSPN CMC2
CMPK2 CNEP1R1 CNPY3 COA5 COX17 CPSF7 CPVL CR1 CRACR2B CSNK1D CTBS CTC1 CTNNBL1 CTSH CWC15 CYBA DAXX DCAF5 DCP1B DDO DDX60 DDX60L DGLUCY DHRS4L1 DHX58
DNAJB11 DNAJC3 DTL DTX3L DYNLL2 E2F1 E2F4 EAPP EFCAB5 ELF2 ELF4 ELL3 EMC10 EMC4 EMC6 EMC8 EOLA2 EPHB3 EPM2AIP1 EPN1 ERICH5 ERP44 ESRP2 ETV6 FAM193A
FAM194C FBH1 FBP1 FBXO11 FBXO45 FBXW4 FGD3 FICD FIP1L1 FKBP15 FKBP2 FLNB FNDC1 FOXM1 FOXP4 FOXRED1 FRAS1 FRMD3 FRMD4B FSTL1 FTH1 FZD4 FZD8 G3BP1 GANAB
GATAD2A GATB GATC GATM GCC1 GCDH GCSH GFM1 GID8 GINS2 GLB1L3 GMEB1 GOPC GORAB GPATCH1 GPATCH8 GRAMD2B GRHL2 GSDMD GSTK1 HEATR3 HERC6 HLA-B HLA-C HLA-DQB1
HNRNPF HOMEZ HSD17B8 HSDL2 HSF1 HSPD1 HSPE1 HSPH1 HTATSF1 ICE1 IFFO2 IFI30 IFI35 IFI6 IFIT1 IFIT2 IFIT3 IFITM3 IKZF5 IL15RA INO80D IP6K1 IRF2BP2 IRF9 IRX3
IRX5 ISG15 ISOC2 ITGBL1 IWS1 JRK KANSL1L KATNIP KCTD13 KEAP1 KIAA0513 KIAA1958 KIF18B KLF3 KLHDC7B KLHL13 KLK10 KLK5 KLK6 KLK7 KLK8 KLRG2 LAMP1 LAMP3 LCN2
LGALS9 LIMA1 LRRC8E LRRK2 LTBP3 LUZP1 LY6D LY75 LY96 LYSMD3 LZTS3 MACROD1 MAGI1 MAN2A2 MAN2B1 MATN2 MAU2 MAVS MBNL2 MCCC1 MCM2 MCM4 MCM6 MCM8 MCM9
MCOLN3 MED1 MED19 MED25 MED26 MED29 MEGF8 METTL16 METTL25 MGMT MGP MIGA2 MKI67 MLF1 MLLT1 MLLT6 MME MMUT MOB4 MPZL1 MRE11 MSL3 MUC16 MUC20 MX1
MYBL2 MYO18B N4BP3 NACC1 NBN NCBP2 NCCRP1 NCOA2 NCOA4 NDUFAF8 NFAT5 NFIX NMI NOL8 NPAT NPDC1 NPTXR NSL1 NSUN2 NUMB NYNRIN OAS2 OASL OAT OFD1
OLR1 OSTC OXCT1 PABPN1 PADI2 PALM3 PARL PARP10 PARP9 PCDHGB2 PDP1 PHF13 PHKG2 PHYH PI3 PIMREG PITPNM3 PITX1 PITX2 PLAG1 PLBD1 PLEKHA4 PLSCR1 PNPLA4 POGLUT1
PPIG PPP1R12C PPP3R1 PPP4R2 PRCC PRKCSH PRMT9 PROM2 PRPF19 PRR14 PRR15L PSMB10 PTGIS PTPMT1 PTPRA PWWP2A PWWP2B PYCR3 QRSL1 RAB2B RAB44 RAD18 RAD51 RANBP10 RANBP3
RAPGEF4 RARRES1 RASIP1 RBBP8 RBM26 RBM27 RBM33 RBMS1 RBMX2 RECQL4 REPS1 RETREG1 RFX1 RHBDL2 RIDA RIGI RMI1 RNF114 RNF168 RNF20 RNF26 RSF1 RTL1 RUSF1 SAA1
SAA2 SAMHD1 SAP130 SAP30L SART1 SAYSD1 SCAF1 SCAND1 SCPEP1 SCRIB SDC4 SDF2 SDHA SDHAF2 SDHAF4 SDHD SECTM1 SELENOF SELENOT SERPINA3 SETD2 SF3A2 SF3B2 SF3B5 SF3B6
SFRP1 SFT2D3 SIKE1 SIRT5 SKIL SKP2 SLC1A3 SLC25A37 SLC31A1 SLC43A2 SLC4A1AP SLC52A2 SLC6A14 SLC71A1 SLC71A2 SLCO3A1 SLMAP SLPI SLU7 SON SOX13 SP100 SP6 SPICE1 SPIN4
SPINDOC SPOCK2 SPOP SPTLC1 SRCAP SRF SRSF5 SRSF8 ST3GAL2 STIL STIM1 STING1 STK17B STRN STS STX5 SUGP1 SULT2A1 SUPT4H1 SUPT5H TACO1 TAMM41 TAOK2 TAPBP TAPBPL
TAX1BP1 TBCCD1 TBL1XR1 TCEAL1 TEF TEFM TEX2 TFPT THEM6 TIMM17B TIMMDC1 TIMP3 TLE4 TMC4 TMED1 TMEM167B TMEM179B TMEM184C TMEM40 TMEM41A TMF1 TMPRSS4 TMT1A TNFSF10 TOPORS
TPX2 TRA2B TRAF7 TRAPPC13 TREX1 TRIM14 TRIM28 TRIM33 TRIM38 TRIM55 TRIP11 TRMT6 TRMT61A TRPS1 TSEN34 TSPYL1 TUBGCP5 TUT4 TXNDC15 U2AF1 U2AF2 UBE2L6 UBXN7 UQCRC1 USF1
USP11 USP4 VGLL1 VIPR1 VOPP1 VPS72 VTCN1 WBP11 WDR5B WWOX XAF1 YLPM1 ZBTB24 ZBTB25 ZC3H18 ZC3H3 ZC3H4 ZCCHC10 ZDHHC3 ZDHHC8 ZFP1 ZFTRAF1 ZHX1 ZHX3 ZKSCAN3
ZKSCAN5 ZNF142 ZNF148 ZNF274 ZNF276 ZNF318 ZNF319 ZNF367 ZNF460 ZNF562 ZNF747 ZNF777 ZNF827 ZNF836 ZNHIT1 ZNHIT3 ZNHIT6 ZNRF1 ZRSR2 ZSCAN18 ZSWIM8
